Organism: Drosophila melanogaster
Source: FlyEnrichr library GO Biological Process GeneRIF
Set type: genes linked to the term through PubMed papers that mention both

Genes (24):
alphaSnap, Arp3, Bsg, Cdc42, comt, Dap160, Fife, Lam, nuf, Pgant4, Rab11, Rab2, Rab3, sau, Snap25, Srpk79D, su(Hw), Tango1, Ten-a, Ten-m, Vps35, Vrp1, wash, WASp

Set: vesicle organization (GO:0016050)
